# GO0004985 opioid receptor activity

Organism: Mus musculus
Source: miEAA, miRWalk GO mature

microRNAs (6):
- mmu-miR-17-5p
- mmu-miR-19b-3p
- mmu-miR-30e-5p
- mmu-miR-34b-5p
- mmu-miR-425-5p
- mmu-miR-541-5p
